Monocyte, Cochlea
Mus musculus, CellMarker 2.0

Cell Ontology: CL:0000576
Papers: A cell-type-specific atlas of the inner ear transcriptional response to acoustic trauma. Cell reports 2021 (PMID 34592158)
Tissue: Cochlea
Condition: normal

Marker genes (1):
- Cd68 (CD68 antigen): experiment (PMID 34592158)
